Organism: Homo sapiens
Source: miEAA, miRPathDB GO Biological process mature

microRNAs (1):
- hsa-miR-23a-3p

microRNA set: skeletal muscle atrophy
